# 4'-Methoxyflavanone

Organism: Homo sapiens
Source: DSigDB
Evidence: PubChem bioassay activity

Targets (4):
- NFKB1 (nuclear factor kappa B subunit 1)
- IL1B (interleukin 1 beta)
- SMARCA2 (SWI/SNF related BAF chromatin remodeling complex subunit ATPase 2)
- RELA (RELA proto-oncogene, NF-kB subunit)
